MDK (Homo sapiens): relations recorded in curated interaction databases

MDK interacts with ACTG1 (BioGRID) [PMID 10772929]; AFF4 (IntAct/BioGRID) [PMID 28514442, 33961781]; ALK (BioGRID/HPRD) [PMID 12122009]; AP1M1 (IntAct/BioGRID) [PMID 32296183]; BAP1 (BioGRID) [PMID 35446349]; BOD1L1 (IntAct/BioGRID) [PMID 28514442, 33961781]; BRD2 (IntAct/BioGRID) [PMID 28514442, 33961781]; CAMKV (IntAct/BioGRID) [PMID 32707033]; CCL3L1 (BioGRID) [PMID 33961781]; CCL3L3 (BioGRID) [PMID 33961781]; CDC42 (BioGRID) [PMID 31478661]; CHD9 (IntAct/BioGRID) [PMID 28514442, 33961781]; CLK2 (IntAct/BioGRID) [PMID 28514442, 33961781]; CWC22 (IntAct/BioGRID) [PMID 28514442, 33961781]; CXXC1 (IntAct/BioGRID) [PMID 28514442, 33961781]; EPB41L5 (IntAct/BioGRID) [PMID 28514442, 33961781]; ESR2 (BioGRID) [PMID 29509190]; FBXO7 (BioGRID) [PMID 27503909]; FOXA1 (BioGRID) [PMID 30572598]; H1-1 (IntAct/BioGRID) [PMID 28514442, 33961781]; HCK (IntAct/BioGRID) [PMID 32296183]; JAK1 (HPRD) [PMID 9452495]; JAK2 (HPRD) [PMID 9452495]; JOSD2 (IntAct/BioGRID) [PMID 32296183]; KBTBD7 (IntAct/BioGRID) [PMID 28514442, 33961781].
MDK interacts with KCMF1 (BioGRID) [PMID 33961781]; LRP1 (BioGRID/HPRD) [PMID 10772929]; LRP2 (HPRD) [PMID 10772929]; LRP6 (BioGRID) [PMID 12573468]; LRP8 (BioGRID) [PMID 12573468]; MAPK6 (IntAct/BioGRID) [PMID 21900206]; MIEF2 (IntAct/BioGRID) [PMID 32296183]; MLLT3 (IntAct/BioGRID) [PMID 28514442, 33961781]; MYC (BioGRID) [PMID 35013218]; MYCN (BioGRID) [PMID 35013218]; NAF1 (IntAct/BioGRID) [PMID 28514442, 33961781]; NCAM1 (BioGRID) [PMID 10772929]; NCL (BioGRID/HPRD) [PMID 12147681]; NFU1 (IntAct/BioGRID) [PMID 32296183]; NID1 (BioGRID) [PMID 10772929]; NID2 (BioGRID) [PMID 10772929]; NKAP (IntAct/BioGRID) [PMID 28514442]; NOS1AP (IntAct/BioGRID) [PMID 28514442, 33961781]; NOTCH2 (BioGRID) [PMID 33961781]; NPM1 (BioGRID) [PMID 35271311]; OBSL1 (BioGRID) [PMID 31343991]; PBX3 (IntAct/BioGRID) [PMID 32296183]; PLSCR1 (BioGRID) [PMID 26642712]; PNN (IntAct/BioGRID) [PMID 28514442, 33961781]; PPIG (IntAct/BioGRID) [PMID 28514442, 33961781].
MDK interacts with PSMB10 (BioGRID) [PMID 35271311]; PTPN9 (IntAct/BioGRID) [PMID 28514442, 33961781]; PTPRZ1 (BioGRID/HPRD) [PMID 10212223]; RAF1 (BioGRID) [PMID 36244648]; RARA (BioGRID) [PMID 35271311]; RBFA (IntAct/BioGRID) [PMID 32296183]; RIGI (BioGRID) [PMID 32513696]; RPL18A (IntAct/BioGRID/HPRD) [PMID 16169070]; RPL35 (BioGRID) [PMID 35271311]; RPL36AL (IntAct/BioGRID) [PMID 28514442, 33961781]; RPP25 (IntAct/BioGRID) [PMID 28514442, 33961781]; RPS27A (IntAct/BioGRID) [PMID 28514442, 33961781]; SDC1 (HPRD) [PMID 9089390]; SDC3 (HPRD) [PMID 9089390]; SDC4 (HPRD) [PMID 8621465]; SETD1A (IntAct/BioGRID) [PMID 28514442, 33961781]; SIN3A (IntAct/BioGRID) [PMID 28514442]; SORL1 (IntAct/BioGRID) [PMID 28514442]; SRPK2 (IntAct/BioGRID) [PMID 23602568]; SRRM2 (IntAct/BioGRID) [PMID 28514442, 33961781]; STAT1 (HPRD) [PMID 9452495]; TCEA2 (IntAct/BioGRID) [PMID 32296183]; TGM1 (HPRD) [PMID 9384573]; TMED8 (IntAct/BioGRID) [PMID 32296183]; TNRC18 (IntAct/BioGRID) [PMID 28514442, 33961781].
MDK interacts with TSPAN1 (HPRD) [PMID 18851943]; TUBA1A (BioGRID) [PMID 10772929]; TUBB2B (BioGRID) [PMID 10772929]; UBE2O (IntAct/BioGRID) [PMID 28514442, 36273042]; UBQLN1 (IntAct/BioGRID) [PMID 32296183]; UBQLN2 (IntAct/BioGRID) [PMID 32296183]; UBQLN4 (IntAct/BioGRID/HPRD) [PMID 16713569]; UBTF (IntAct/BioGRID) [PMID 28514442, 33961781]; USP12 (BioGRID) [PMID 34759262]; ZCCHC17 (IntAct/BioGRID) [PMID 28514442]; ZRANB1 (BioGRID) [PMID 35944360].